Organism: Homo sapiens
Source: Human Phenotype Ontology gene annotations

Genes with this phenotype in their diseases (12):
- VCP (valosin containing protein): Inclusion body myopathy with Paget disease of bone and frontotemporal dementia (ORPHA:52430, occasional)
- MAP3K20 (mitogen-activated protein kinase kinase kinase 20): Congenital fiber-type disproportion myopathy (ORPHA:2020, frequent)
- TPM2 (tropomyosin 2): Congenital fiber-type disproportion myopathy (ORPHA:2020, frequent)
- HACD1 (3-hydroxyacyl-CoA dehydratase 1): Congenital fiber-type disproportion myopathy (ORPHA:2020, frequent)
- TPM3 (tropomyosin 3): Congenital fiber-type disproportion myopathy (ORPHA:2020, frequent)
- SELENON (selenoprotein N): Congenital fiber-type disproportion myopathy (ORPHA:2020, frequent)
- HNRNPA2B1 (heterogeneous nuclear ribonucleoprotein A2/B1): Inclusion body myopathy with Paget disease of bone and frontotemporal dementia (ORPHA:52430, occasional)
- MYL2 (myosin light chain 2): Congenital fiber-type disproportion myopathy (ORPHA:2020, frequent)
- HMBS (hydroxymethylbilane synthase): Acute intermittent porphyria (ORPHA:79276, occasional)
- HNRNPA1 (heterogeneous nuclear ribonucleoprotein A1): Inclusion body myopathy with Paget disease of bone and frontotemporal dementia (ORPHA:52430, occasional)
- ACTA1 (actin alpha 1, skeletal muscle): Congenital fiber-type disproportion myopathy (ORPHA:2020, frequent)
- ITGA7 (integrin subunit alpha 7): Congenital fiber-type disproportion myopathy (ORPHA:2020, frequent)

Further genes annotated to more specific terms (108):
GFPT1 CNTN1 FHL1 GABRA3 MPZ MGME1 SCN4A TACO1 LMNA CACNA1S MFN2 HMGCR NOTCH2NLC POMK ABCD3 COL6A3 CHRNA1 ERBB4 GLE1 EMD COL25A1 NUTM2B-AS1 KLHL41 RRM2B DNM2
COX10 LMOD3 SCO2 SYNE2 YARS2 TARDBP GIPC1 CRYAB CHAT TK2 COX6B1 SYNE1 MT-TN BIN1 BICD2 AGTPBP1 MORC2 MYL1 ORAI1 COA8 AIFM1 MB GAA ACOX1 ERGIC1
SCYL2 KCNE3 RILPL1 TTN COX15 MYH7 MTMR14 SPG11 LRP12 SURF1 PAX7 CFL2 MYF6 RYR1 MT-TL2 KBTBD13 TRIP4 CCDC174 DYM SCO1 SUCLA2 FASTKD2 MPV17 MYPN TNNT1
PLEKHG5 TPI1 SLC25A4 RFC4 SYT2 CPOX DYSF CHRNE DES RNU6ATAC COL6A1 COLQ DMD TMEM43 TNPO3 ALAD MUSK KCNJ18 MATR3 ASAH1 RNASEH1 MYOT MT-TS1 COL12A1 LAMA2
UBA1 NEB FLNC COL6A2 POLG MT-TL1 DOK7 PPOX

Phenotype: Weakness of muscles of respiration
Reduced function of the muscles required to generate subatmospheric pressure in the thoracic cavity during breathing: the diaphragm, the external intercostal and the interchondral part of the internal intercostal muscles.
Identifier: HP:0004347
Parent terms: is a Muscle weakness; is a Abnormal respiratory system physiology
Child terms with annotated genes: Respiratory paralysis (9); Respiratory insufficiency due to muscle weakness (107); Reduced maximal inspiratory pressure (2); Reduced maximal expiratory pressure (5)
